GO term: cellular response to cytokine stimulus
Species: Mus musculus
Database: Gene Ontology annotations
Description: Any process that results in a change in state or activity of a cell (in terms of movement, secretion, enzyme production, gene expression, etc.) as a result of a cytokine stimulus.
Identifier: GO:0071345
Parent terms: is a response to cytokine
Child terms with annotated genes: cytokine-mediated signaling pathway (437); cellular response to interferon-alpha (21); cellular response to interferon-beta (64); cellular response to interleukin-13 (9); cellular response to macrophage colony-stimulating factor stimulus (8); cellular response to interleukin-3 (6); cellular response to erythropoietin (8); cellular response to stem cell factor stimulus (3); cellular response to type II interferon (103); cellular response to interleukin-1 (85); cellular response to interleukin-11 (1); cellular response to interleukin-12 (11); cellular response to interleukin-15 (10); cellular response to interleukin-18 (13); cellular response to interleukin-2 (13); cellular response to interleukin-4 (33); cellular response to interleukin-6 (36); cellular response to interleukin-9 (8); cellular response to tumor necrosis factor (165); cellular response to type I interferon (64); cellular response to type III interferon (3); cellular response to granulocyte macrophage colony-stimulating factor stimulus (14); cellular response to interleukin-17 (27); cellular response to interleukin-8 (6); cellular response to interleukin-7 (24); cellular response to leukemia inhibitory factor (296); cellular response to chemokine (101)
Aspect: biological process
Further genes annotated only to more specific terms: 983
Evidence codes: IBA biological aspect of ancestor; IDA direct assay; IEA electronic annotation; IEP expression pattern; IMP mutant phenotype; ISO sequence orthology; ISS sequence or structural similarity

Genes annotated directly (28):
- Gata3 (GATA binding protein 3): acts upstream of or within, IDA (occurs in T-helper 2 cell) PMID:19666510
- Il13 (interleukin 13): acts upstream of or within, IDA (occurs in T-helper 2 cell) PMID:19666510
- Stat5a (signal transducer and activator of transcription 5A): acts upstream of or within, ISO PMID:19414010
- Ddias (DNA damage-induced apoptosis suppressor): acts upstream of or within, IMP (occurs in fibroblast) PMID:17515607
- Foxh1 (forkhead box H1): involved in, ISS; IEA; ISO
- Cfh (complement component factor h): acts upstream of or within, IDA PMID:25768663
- Nfkbiz (nuclear factor of kappa light polypeptide gene enhancer in B cells inhibitor, zeta): involved in, IMP PMID:26460049; IMP PMID:30224457; IMP PMID:31622280; IDA PMID:32144162
- Pou4f2 (POU domain, class 4, transcription factor 2): involved in, IDA PMID:17668438
- Pid1 (phosphotyrosine interaction domain containing 1): involved in, IDA PMID:19894142
- Plscr1 (phospholipid scramblase 1): involved in, IEP PMID:17590392
- Pou4f1 (POU domain, class 4, transcription factor 1): involved in, IDA PMID:17668438
- Dpysl3 (dihydropyrimidinase-like 3): involved in, ISS
- Nfkbia (nuclear factor of kappa light polypeptide gene enhancer in B cells inhibitor, alpha): acts upstream of or within, ISO PMID:19414010 | involved in, IEA
- Foxf1 (forkhead box F1): acts upstream of or within, IDA PMID:9486531
- Mme (membrane metallo endopeptidase): involved in, ISS; IEA; ISO
- Stat1 (signal transducer and activator of transcription 1): acts upstream of or within, ISO PMID:19414010
- Khsrp (KH-type splicing regulatory protein): involved in, ISS; ISO
- Stat3 (signal transducer and activator of transcription 3): acts upstream of or within, ISO PMID:19414010
- Traf3ip2 (TRAF3 interacting protein 2): involved in, IMP (part of establishment of T cell polarity; part of cytokine production; part of inflammatory response; part of type 2 immune response; has input Il25) PMID:21856933
- Nos2 (nitric oxide synthase 2, inducible): acts upstream of or within, ISO PMID:19414010
- Jak3 (Janus kinase 3): acts upstream of or within, IMP PMID:19414010
- Socs1 (suppressor of cytokine signaling 1): acts upstream of or within, ISO PMID:19414010
- Cxcr4 (C-X-C motif chemokine receptor 4): acts upstream of or within, IDA PMID:8962122 | involved in, ISS; ISO
- Nfkb1 (nuclear factor of kappa light polypeptide gene enhancer in B cells 1, p105): acts upstream of or within, ISO PMID:19414010
- Nlrp12 (NLR family, pyrin domain containing 12): acts upstream of or within, IMP (occurs in dendritic cell) PMID:20861349; IMP (occurs in neutrophil) PMID:20861349
- Flt3 (FMS-like tyrosine kinase 3): involved in, IMP PMID:18469816
- Tcirg1 (T cell, immune regulator 1, ATPase, H+ transporting, lysosomal V0 protein A3): acts upstream of or within, IMP PMID:15294947
- Csf1r (colony stimulating factor 1 receptor): involved in, IMP PMID:20504948

Genes annotated directly: involved in, IEA; ISO (9):
Csf3, Ccr7, Hax1, Hcls1, Cdk9, Rhoa, Traf6, Nfat5, Ldlrap1

Genes annotated directly: involved in, IEA (8):
Atp5po, Abca1, Il1rl1, Mmp2, Il1rap, Il18rap, Aim2, Nkx6-1

Genes annotated directly: involved in, ISO (7):
- Akap6 (A kinase anchor protein 6)
- Asah2 (N-acylsphingosine amidohydrolase 2)
- Hmox1 (heme oxygenase 1)
- Il10ra (interleukin 10 receptor, alpha)
- Il17ra (interleukin 17 receptor A)
- Lef1 (lymphoid enhancer binding factor 1)
- Trpv1 (transient receptor potential cation channel, subfamily V, member 1)

Genes annotated directly: involved in, IBA (5):
- Ifit1 (interferon-induced protein with tetratricopeptide repeats 1)
- Ifit3b (interferon-induced protein with tetratricopeptide repeats 3B)
- Ifit2 (interferon-induced protein with tetratricopeptide repeats 2)
- Ifit1bl1 (interferon induced protein with tetratricpeptide repeats 1B like 1)
- Ifit3 (interferon-induced protein with tetratricopeptide repeats 3)
